inositol monophosphate 4-phosphatase activity
Mus musculus, Gene Ontology annotations

Catalysis of the reaction:1D-myo-inositol 4-phosphate + H2O = myo-inositol + phosphate.

Identifier: GO:0052833
Parent terms: is a inositol monophosphate phosphatase activity
Aspect: molecular function
Evidence codes: IDA direct assay; IEA electronic annotation; ISO sequence orthology; ISS sequence or structural similarity

Genes annotated directly (3):
- Impa1 (inositol (myo)-1(or 4)-monophosphatase 1): enables, ISS; IEA; ISO
- Impa2 (inositol monophosphatase 2): enables, ISS; IEA; ISO
- Inpp5f (inositol polyphosphate-5-phosphatase F): enables, IDA PMID:25869669
